PMC2826212__F2
Homo sapiens, Harmonizome dataset PFOCR Pathway Figure Associations 2024

An intricate gene regulatory network controls OL differentiation (Pathway Figure Optical Character Recognition, )

Study: PMC2826212
Link: https://pfocr.wikipathways.org/figures/PMC2826212__F2.html
Set type: pathway
Association: protein-pathway associations extracted from figures in published literature
Measurement: association by literature curation

Genes (10):
- TCF7L2 (transcription factor 7 like 2)
- SOX10 (SRY-box transcription factor 10)
- OLIG1 (oligodendrocyte transcription factor 1)
- HDAC1 (histone deacetylase 1)
- ID4 (inhibitor of DNA binding 4)
- ID2 (inhibitor of DNA binding 2)
- HDAC2 (histone deacetylase 2)
- OLIG2 (oligodendrocyte transcription factor 2)
- YY1 (YY1 transcription factor)
- HES5 (hes family bHLH transcription factor 5)
